Organism: Mus musculus
Source: MSigDB 2026.2.Mm, Mammalian Phenotype Ontology

Members (6):
- Alkbh1 (alkB homolog 1, histone H2A dioxygenase)
- Ints15 (integrator complex subunit 15)
- Ltbp2 (latent transforming growth factor beta binding protein 2)
- Hsf4 (heat shock transcription factor 4)
- Adamtsl4 (ADAMTS-like 4)
- Crim1 (cysteine rich transmembrane BMP regulator 1)

Set: MP_LENS_DISLOCATION
partial or complete displacement of the crystalline lens of the eye out of its normal position
Exact source: MP:0031428
